Gene list: Systemic sclerosis
Species: Homo sapiens
Database: Enrichr library PheWeb 2019
Set type: genes mapped to variants associated with a trait
Resource: http://pheweb.sph.umich.edu/

Genes (10):
PIK3C3, GPR45, KLHL32, TRPS1, CITED2, HYDIN, OSBPL10, GPR39, SLC10A2, PTPRD
